# PMC5787275-13227 2018 91 MOESM6 ESM.xlsx-Sheet1-Jointly Up-Regulated Following Ectopic Expression

Organism: Homo sapiens
Source: Enrichr library Rummagene signatures
Set type: gene sets mined from supplementary tables of open-access papers
Resource: https://rummagene.com/

Labelled up (97):
- TUBB3 (tubulin beta 3 class III)
- KLHL24 (kelch like family member 24)
- GFPT2 (glutamine--fructose-6-phosphate transaminase 2)
- ADAMTS4 (ADAM metallopeptidase with thrombospondin type 1 motif 4)
- BCL6 (BCL6 transcription repressor)
- CLU (clusterin)
- IGFBP2 (insulin like growth factor binding protein 2)
- IGFBP6 (insulin like growth factor binding protein 6)
- JUNB (JunB proto-oncogene, AP-1 transcription factor subunit)
- CD82 (CD82 molecule)
- TNFAIP6 (TNF alpha induced protein 6)
- IL6 (interleukin 6)
- MGP (matrix Gla protein)
- FOS (Fos proto-oncogene, AP-1 transcription factor subunit)
- DDIT3 (DNA damage inducible transcript 3)
- MT1X (metallothionein 1X)
- GXYLT2 (glucoside xylosyltransferase 2)
- PSD (pleckstrin and Sec7 domain containing)
- CCL20 (C-C motif chemokine ligand 20)
- ALDH1A3 (aldehyde dehydrogenase 1 family member A3)
- SLC1A4 (solute carrier family 1 member 4)
- MYLIP (myosin regulatory light chain interacting protein)
- ANTXR1 (ANTXR cell adhesion molecule 1)
- VEGFA (vascular endothelial growth factor A)
- TIMP3 (TIMP metallopeptidase inhibitor 3)
- KDM6B (lysine demethylase 6B)
- FBXO32 (F-box protein 32)
- COL7A1 (collagen type VII alpha 1 chain)
- CH25H (cholesterol 25-hydroxylase)
- ISLR (immunoglobulin superfamily containing leucine rich repeat)
- PPP1R15A (protein phosphatase 1 regulatory subunit 15A)
- SPHK1 (sphingosine kinase 1)
- PDE4B (phosphodiesterase 4B)
- PRDM1 (PR/SET domain 1)
- BHLHE40 (basic helix-loop-helix family member e40)
- ATF3 (activating transcription factor 3)
- ZEB2 (zinc finger E-box binding homeobox 2)
- PRELP (proline and arginine rich end leucine rich repeat protein)
- MMP19 (matrix metallopeptidase 19)
- NUPR1 (nuclear protein 1, transcriptional regulator)
- GPX3 (glutathione peroxidase 3)
- CYP26B1 (cytochrome P450 family 26 subfamily B member 1)
- PAPPA (pappalysin 1)
- ICAM1 (intercellular adhesion molecule 1)
- GPR153 (G protein-coupled receptor 153)
- CBLB (Cbl proto-oncogene B)
- RORA (RAR related orphan receptor A)
- HGF (hepatocyte growth factor)
- SLC3A2 (solute carrier family 3 member 2)
- MCAM (melanoma cell adhesion molecule)
- SERPINH1 (serpin family H member 1)
- NR4A1 (nuclear receptor subfamily 4 group A member 1)
- SQSTM1 (sequestosome 1)
- CSRNP1 (cysteine and serine rich nuclear protein 1)
- JDP2 (Jun dimerization protein 2)
- FBLN5 (fibulin 5)
- HTRA3 (HtrA serine peptidase 3)
- ADM2 (adrenomedullin 2)
- CYP7B1 (cytochrome P450 family 7 subfamily B member 1)
- HIVEP2 (HIVEP zinc finger 2)
- DCN (decorin)
- SERPINE2 (serpin family E member 2)
- CRISPLD2 (cysteine rich secretory protein LCCL domain containing 2)
- DKK3 (dickkopf Wnt signaling pathway inhibitor 3)
- RGCC (regulator of cell cycle)
- NFKBIZ (NFKB inhibitor zeta)
- IGFBP7 (insulin like growth factor binding protein 7)
- SLC6A9 (solute carrier family 6 member 9)
- NR1D1 (nuclear receptor subfamily 1 group D member 1)
- COL15A1 (collagen type XV alpha 1 chain)
- CCL7 (C-C motif chemokine ligand 7)
- MMP14 (matrix metallopeptidase 14)
- TGFBI (transforming growth factor beta induced)
- NR4A2 (nuclear receptor subfamily 4 group A member 2)
- PIM1 (Pim-1 proto-oncogene, serine/threonine kinase)
- GREM2 (gremlin 2, DAN family BMP antagonist)
- CIART (circadian associated repressor of transcription)
- GAS1 (growth arrest specific 1)
- RND3 (Rho family GTPase 3)
- MT2A (metallothionein 2A)
- SFRP2 (secreted frizzled related protein 2)
- LBH (LBH regulator of Wnt signaling pathway)
- MEDAG (mesenteric estrogen dependent adipogenesis)
- RHBDF2 (rhomboid 5 homolog 2)
- ZFP36L1 (ZFP36 like 1 zinc finger CCCH-type)
- NDRG1 (N-myc downstream regulated 1)
- IGFBP3 (insulin like growth factor binding protein 3)
- FMOD (fibromodulin)
- CTH (cystathionine gamma-lyase)
- BMP1 (bone morphogenetic protein 1)
- TENT5A (terminal nucleotidyltransferase 5A)
- SERPING1 (serpin family G member 1)
- CEMIP (cell migration inducing hyaluronidase 1)
- BGN (biglycan)
- DUSP6 (dual specificity phosphatase 6)
- TGFB1 (transforming growth factor beta 1)
- APOE (apolipoprotein E)

Study: PMC5787275
